# negative regulation of gonadotropin secretion

Organism: Homo sapiens
Source: Harmonizome dataset GO Biological Process Annotations 2015
Set type: biological process

Any process that stops, prevents, or reduces the frequency, rate or extent of the regulated release of a gonadotropin. (Gene Ontology, GO_0032277)

Genes (7):
- CRH (corticotropin releasing hormone)
- NPVF (neuropeptide VF precursor)
- INHA (inhibin subunit alpha)
- UCN2 (urocortin 2)
- INHBA (inhibin subunit beta A)
- TACR2 (tachykinin receptor 2)
- INHBB (inhibin subunit beta B)

Link: http://amigo.geneontology.org/amigo/term/GO:0032277
